Organism: Homo sapiens
Source: Harmonizome dataset GeneRIF Biological Term Annotations
Set type: biological term
Association: gene-biological term associations from literature-supported statements describing functions of genes
Measurement: association by literature curation

Genes (8):
CALR, DAAM1, ESR1, PFN1, PFN2, RAPH1, TLR3, VASP

Gene set: profilin1
